Gene list: Sciatic_nerve
Species: Homo sapiens
Database: Enrichr library Jensen TISSUES
Set type: genes or proteins expressed in a tissue or cell type
Resource: http://tissues.jensenlab.org/

Genes (32):
- AIF1 (allograft inflammatory factor 1)
- AKR1B1 (aldo-keto reductase family 1 member B)
- ATF3 (activating transcription factor 3)
- BDNF (brain derived neurotrophic factor)
- CHAT (choline O-acetyltransferase)
- CHL1 (cell adhesion molecule L1 like)
- CNTF (ciliary neurotrophic factor)
- FGF2 (fibroblast growth factor 2)
- GDNF (glial cell derived neurotrophic factor)
- GFAP (glial fibrillary acidic protein)
- GRIN2B (glutamate ionotropic receptor NMDA type subunit 2B)
- IGF1 (insulin like growth factor 1)
- JUN (Jun proto-oncogene, AP-1 transcription factor subunit)
- KCNA2 (potassium voltage-gated channel subfamily A member 2)
- NEFH (neurofilament heavy chain)
- NEFM (neurofilament medium chain)
- NGF (nerve growth factor)
- NGFR (nerve growth factor receptor)
- NTF3 (neurotrophin 3)
- NTF4 (neurotrophin 4)
- NTRK1 (neurotrophic receptor tyrosine kinase 1)
- NTRK2 (neurotrophic receptor tyrosine kinase 2)
- NTRK3 (neurotrophic receptor tyrosine kinase 3)
- NUTM2F (NUT family member 2F)
- RPL36 (ribosomal protein L36)
- S100B (S100 calcium binding protein B)
- SCN10A (sodium voltage-gated channel alpha subunit 10)
- SCN8A (sodium voltage-gated channel alpha subunit 8)
- SHPK (sedoheptulokinase)
- SYP (synaptophysin)
- TRPV1 (transient receptor potential cation channel subfamily V member 1)
- WDR47 (WD repeat domain 47)
